Phenotype: yolk
Organism: Danio rerio
Source: ZFIN single-gene phenotypes, by affected structure or process (part 1 of 2)
Aspect: zebrafish anatomy
Giant syncytial uncleaved cell containing nutrient store for embryonic development in the form of semicrystalline phospholipoprotein and contained within yolk granules.
Identifier: ZFA:0000084
Synonyms: yolk cell
Parent terms: is a cell
Child terms with annotated genes: ball (45); extension (226)

Genes whose perturbation gives this phenotype (335):
- ache: (increased size) ache<sb55/sb55> ZDB-PUB-180127-3
- actl6a: (edematous) actl6a<hi1072Tg/hi1072Tg> ZDB-PUB-040708-1
- adrb1: (increased size) WT + MO1-adrb1 ZDB-PUB-090629-12
- adrb2a: (width) WT + MO1-adrb2a ZDB-PUB-090629-12
- ahrra: (edematous) TL + MO1-ahrra ZDB-PUB-090616-20; (edematous) TL + MO2-ahrra ZDB-PUB-090616-20
- aldh1a2 (aldehyde dehydrogenase 1 family, member A2): (deformed) aldh1a2<nz15/nz15> (TU) ZDB-PUB-110719-34
- alox12: (edematous) AB + MO1-alox12 ZDB-PUB-111207-10
- alox5ap (arachidonate 5-lipoxygenase activating protein): (edematous) WT + MO1-alox5ap + MO2-alox5ap ZDB-PUB-090429-4
- anln: (edematous) WT + MO4-anln ZDB-PUB-180714-1; (edematous) WT + CRISPR1-anln ZDB-PUB-180714-1
- ap2a1: (protruding out of ball) AB + MO1-ap2a1 ZDB-PUB-120410-13
- apc: (increased size) apc<hu745/hu745> ZDB-PUB-141024-3
- apobb.1: (opaque) apobb.1<wz25/wz25> ZDB-PUB-210709-9
- apoc2: (increased size) WT + MO1-apoc2 ZDB-PUB-070122-38
- appb: (decreased size) WT + MO1-appb ZDB-PUB-090814-7
- arap3: (edematous) WT + MO1-arap3 ZDB-PUB-090429-8
- arhgap18: (edematous) y1Tg + MO1-arhgap18 ZDB-PUB-141127-3; (edematous) y1Tg + MO2-arhgap18 ZDB-PUB-141127-3
- arl15b: (metabolic process disrupted) TL + MO2-arl15b ZDB-PUB-171103-12; (metabolic process disrupted) TL + MO1-arl15b ZDB-PUB-171103-12
- asic4b: (ionocyte increased amount) WT + MO1-asic4b ZDB-PUB-180622-14
- atg5: (vacuolated) TU + MO1-atg5 ZDB-PUB-111122-13; (vacuolated) TU + MO2-atg5 ZDB-PUB-111122-13
- atp1a1a.1: (quality) atp1a1a.1<hi3475Tg> ZDB-PUB-060503-2; (swollen) atp1a1a.1<hi3475Tg/hi3475Tg> ZDB-PUB-040708-1
- atp6ap2: (physical object quality) atp6ap2<p250/p250> (AB/TU) ZDB-PUB-120404-16
- atp6v1aa: (decreased amount) WT + MO1-atp6v1aa ZDB-PUB-191220-6
- bmp2b: (broken) bmp2b<ta72a/ta72a> ZDB-PUB-991115-2; (protruding) WT + MO1-bmp2b ZDB-PUB-040216-28; (broken) bmp2b<ta72a/ta72a> (TU) ZDB-PUB-970210-7; 3 more
- bmp7a: (ruptured) bmp7a<zf3598/zf3598> ZDB-PUB-220405-18
- byp: (morphology) byp<tu244c/tu244c> ZDB-PUB-970210-25; (morphology) byp<tn209/tn209> ZDB-PUB-970210-25; (quality) byp<tn209/tn209> ZDB-PUB-060503-2; 1 more
- bysl: (grey) bysl<hi3351Tg/hi3351Tg> ZDB-PUB-040708-1; (quality) bysl<hi3351Tg> ZDB-PUB-060503-2; (circular) bysl<hi3351Tg/hi3351Tg> ZDB-PUB-040708-1
- ca5a: (necrotic) ca5a<hu8653/hu8653> ZDB-PUB-120706-2
- cacna1c: (edematous) cacna1c<m458/m458> ZDB-PUB-011205-2; (edematous) cacna1c<m379/m379> ZDB-PUB-011205-2
- cad: (circular) cad<hi2694Tg/hi2694Tg> ZDB-PUB-040708-1; (quality) cad<hi2694Tg> ZDB-PUB-060503-2
- cars1: (increased size) cars1<sa964/sa964> (TL) ZDB-PUB-120207-1
- ccm2: (edematous) ccm2<hi296aTg/hi296aTg> ZDB-PUB-040708-1; (grey) ccm2<hi296aTg/hi296aTg> ZDB-PUB-040708-1; (swollen) ccm2<hi296aTg/hi296aTg> ZDB-PUB-040708-1
- ccnk: (increased size) WT + MO2-ccnk ZDB-PUB-180821-2; (increased size) WT + CRISPR1-ccnk ZDB-PUB-180821-2; (increased size) WT + MO1-ccnk ZDB-PUB-180821-2
- cct3: (quality) cct3<hi383aTg> ZDB-PUB-060503-2; (quality) cct3<hi1867Tg> ZDB-PUB-060503-2; (circular) cct3<hi383aTg/hi383aTg> ZDB-PUB-040708-1; 1 more
- cct5: (quality) cct5<hi2972bTg> ZDB-PUB-060503-2; (circular) cct5<hi2972bTg/hi2972bTg> ZDB-PUB-040708-1
- cdc37 (cell division cycle 37 homolog (S. cerevisiae)): (non-functional) cdc37<hi2062Tg/hi2062Tg> ZDB-PUB-040708-1
- cdh1 (cadherin 1, type 1, E-cadherin (epithelial)): (quality) cdh1<tm94/tm94> ZDB-PUB-060503-2
- cdh6: (increased size) WT + MO3-cdh6 ZDB-PUB-110602-10
- cdk1: (quality) cdk1<hi3235Tg> ZDB-PUB-060503-2; (circular) cdk1<hi3235Tg/hi3235Tg> ZDB-PUB-040708-1
- cenpl: (circular) cenpl<hi3505Tg/hi3505Tg> ZDB-PUB-040708-1; (grey) cenpl<hi3505Tg/hi3505Tg> ZDB-PUB-040708-1; (quality) cenpl<hi3505Tg> ZDB-PUB-060503-2
- cep192: (increased size) cep192<sa875/sa875> (TL) ZDB-PUB-120207-1
- cep70: (protruding) WT + MO1-cep70 ZDB-PUB-090310-1
- cfl1: (quality) cfl1<hi3736aTg> ZDB-PUB-060503-2; (edematous) cfl1<hi3736aTg/hi3736aTg> (AB) ZDB-PUB-100929-28; (edematous) AB + MO1-cfl1 ZDB-PUB-100929-28
- chm (CHM Rab escort protein): (increased length) chm<ru848/ru848> (AB) ZDB-PUB-210324-11; (increased size) chm<ru848/ru848> ZDB-PUB-090106-39
- chmp2a: (swollen) chmp2a<hi3512bTg/hi3512bTg> ZDB-PUB-040708-1; (quality) chmp2a<hi3512bTg> ZDB-PUB-060503-2
- chrdl2: (increased size) WT + MO2-chrdl2 + MO4-tp53 ZDB-PUB-100317-27; (increased size) WT + MO2-chrdl2 ZDB-PUB-100317-27; (increased size) WT + MO1-chrdl2 ZDB-PUB-100317-27
- chst6: (edematous) chst6<ibg1/ibg1> (AB) ZDB-PUB-241207-2; (edematous) chst6<ibg3/ibg3> (AB) ZDB-PUB-241207-2; (edematous) chst6<ibg2/ibg2> (AB) ZDB-PUB-241207-2
- cited2: (edematous) AB + MO1-cited2 + MO2-cited2 ZDB-PUB-190807-2; (edematous) AB + MO1-cited2 ZDB-PUB-190807-2; (edematous) AB + MO2-cited2 ZDB-PUB-190807-2
- cldnb: (edematous) WT + MO1-cldnb ZDB-PUB-130211-14
- clint1a (clathrin interactor 1a): (non-functional) clint1a<hi1520Tg/hi1520Tg> ZDB-PUB-040708-1; (present) clint1a<hi1520Tg/hi1520Tg> ZDB-PUB-080826-21
- cln3: (increased size) TL + MO1-cln3 ZDB-PUB-160622-4; (increased size) TL + MO2-cln3 ZDB-PUB-160622-4
- cltca: (swollen) cltca<hi2462Tg/hi2462Tg> ZDB-PUB-040708-1
- cnot8 (CCR4-NOT transcription complex, subunit 8): (edematous) cnot8<m1061/m1061> ZDB-PUB-141206-5
- coasy: (increased size) AB + MO1-coasy ZDB-PUB-161129-5
- col17a1a: (morphology) WT + MO1-col17a1a ZDB-PUB-100806-2
- copa: (quality) copa<hi2203Tg> ZDB-PUB-060503-2; (quality) copa<hi3669Tg> ZDB-PUB-060503-2; (morphology) copa<hi1872Tg/hi1872Tg> ZDB-PUB-040708-1; 1 more
- coq2: (morphology) WT + MO1-coq2 ZDB-PUB-130213-4
- cox5aa: (edematous) WT + MO1-cox5aa ZDB-PUB-070907-25
- cox5ab: (edematous) WT + MO1-cox5ab ZDB-PUB-070907-25
- cpt1aa (carnitine palmitoyltransferase 1Aa (liver)): (increased accumulation yolk lipid droplet) AB + MO1-cpt1aa ZDB-PUB-230505-43
- cth: (epithelial cell decreased amount) WT + MO1-cth ZDB-PUB-140619-6
- ctns: (increased size) ctns<sa14661/sa14661> ZDB-PUB-170216-2
- ctsba: (split) ctsba<p24bdth/+> (TL) ZDB-PUB-160220-5; (split) ctsba<p24bdth/+> ZDB-PUB-160220-5; (split) ctsba<p24bdth/p24bdth> ZDB-PUB-160220-5
- cwc25: (quality) cwc25<hi1858aTg> ZDB-PUB-060503-2; (non-functional) cwc25<hi1858aTg/hi1858aTg> ZDB-PUB-040708-1
- cyp11a1.1: (microtubule decreased thickness) WT + MO1-cyp11a1.1 ZDB-PUB-060130-8
- cyp11a1.2: (increased size) AB + MO2-cyp11a1.2 ZDB-PUB-130610-78
- cyp19a1b (cytochrome P450 family 19 subfamily A member 1b): (edematous) y1Tg + MO3-cyp19a1b ZDB-PUB-160917-8
- cyp26a1: (increased accumulation blood) WT + MO1-cyp26a1 ZDB-PUB-061116-11
- dchs1b: (microtubule cytoskeleton increased amount) dchs1b<fh275/fh275>; stl351Tg ZDB-PUB-180509-28; (displaced to blastodisc) dchs1b<fh275/fh275> ZDB-PUB-150711-1; (amorphous) dchs1b<fh275/fh275> ZDB-PUB-150711-1; 5 more
- ddx27: (circular) ddx27<hi1086aTg/hi1086aTg> ZDB-PUB-040708-1; (grey) ddx27<hi1086aTg/hi1086aTg> ZDB-PUB-040708-1
- ddx55: (grey) ddx55<hi215Tg/hi215Tg> ZDB-PUB-040708-1; (circular) ddx55<hi215Tg/hi215Tg> ZDB-PUB-040708-1
- ddx56: (quality) ddx56<hi3073Tg> ZDB-PUB-060503-2
- dhv: (quality) dhv<mi144> ZDB-PUB-060503-2
- dhx16: (quality) dhx16<hi4049Tg> ZDB-PUB-060503-2; (grey) dhx16<hi4049Tg/hi4049Tg> ZDB-PUB-040708-1; (circular) dhx16<hi4049Tg/hi4049Tg> ZDB-PUB-040708-1
- div: (quality) div<cm12> ZDB-PUB-060503-2
- dnm2a: (edematous) AB + MO2-dnm2a ZDB-PUB-130308-23
- dock8 (dedicator of cytokinesis 8): (macrophage migration decreased rate) dock8<szy104/szy104>; hkz15Tg (AB) ZDB-PUB-220819-1; (macrophage migration decreased process quality) dock8<szy104/szy104>; hkz15Tg (AB) ZDB-PUB-220819-1
- dpm3: (morphology) AB + MO2-dpm3 ZDB-PUB-160614-13
- drk: (quality) drk<cm11> ZDB-PUB-060503-2
- ebna1bp2: (circular) ebna1bp2<hi3625aTg/hi3625aTg> ZDB-PUB-040708-1; (quality) ebna1bp2<hi3625aTg> ZDB-PUB-060503-2; (grey) ebna1bp2<hi3625aTg/hi3625aTg> ZDB-PUB-040708-1
- ect2: (grey) ect2<hi3820aTg/hi3820aTg> ZDB-PUB-040708-1; (circular) ect2<hi3820aTg/hi3820aTg> ZDB-PUB-040708-1; (quality) ect2<hi3820aTg> ZDB-PUB-060503-2
- edaradd (EDAR associated via death domain): (edematous) AB/TU + MO1-edaradd ZDB-PUB-150703-13; (edematous) AB/TU + MO2-edaradd ZDB-PUB-150703-13
- eef1a1l1: (circular) eef1a1l1<hi1116bTg/hi1116bTg> ZDB-PUB-040708-1
- eif2s3: (circular) eif2s3<hi929Tg/hi929Tg> ZDB-PUB-040708-1
- eif3d: (grey) eif3d<hi2230Tg/hi2230Tg> ZDB-PUB-040708-1; (circular) eif3d<hi2230Tg/hi2230Tg> ZDB-PUB-040708-1
- eif3ea: (grey) eif3ea<hi2470Tg/hi2470Tg> ZDB-PUB-040708-1; (swollen) eif3ea<hi2470Tg/hi2470Tg> ZDB-PUB-040708-1
- eif3g: (quality) eif3g<hi3663Tg> ZDB-PUB-060503-2; (circular) eif3g<hi3663Tg/hi3663Tg> ZDB-PUB-040708-1; (grey) eif3g<hi3663Tg/hi3663Tg> ZDB-PUB-040708-1
- eif4a1a: (circular) eif4a1a<hi2596Tg/hi2596Tg> ZDB-PUB-040708-1; (grey) eif4a1a<hi2596Tg/hi2596Tg> ZDB-PUB-040708-1
- elmo1: (accumulation blood) AB + MO2-elmo1 ZDB-PUB-100518-16
- emp2: (edematous) WT + MO1-emp2 ZDB-PUB-090429-8
- eomesa: (elongated) eomesa<fh105/fh105> (AB) ZDB-PUB-111207-4; (microtubule spatial pattern) eomesa<fh105/fh105> (AB) ZDB-PUB-111207-4; (flattened) eomesa<fh105/+> (AB) ZDB-PUB-111207-4; 1 more
- epcam: (protruding out of whole organism) epcam<hi2151Tg/hi2151Tg> ZDB-PUB-090720-6
- ercc2: (absorption quality) ercc2<whu312/whu312> ZDB-PUB-220907-37
- esco2: (quality) esco2<hi2865Tg> ZDB-PUB-060503-2
- esr2a: (increased volume) WT + MO2-esr2a + MO4-tp53 ZDB-PUB-110110-11; (increased volume) WT + MO2-esr2a ZDB-PUB-110110-11
- esrrgb: (posterior side decreased size) WT + MO1-esrrgb ZDB-PUB-140513-127; (posterior side decreased size) WT + MO2-esrrgb ZDB-PUB-140513-127
- exoc2: (edematous) exoc2<hi96Tg/hi96Tg> ZDB-PUB-040708-1
- exosc4: (circular) exosc4<hi340bTg/hi340bTg> ZDB-PUB-040708-1
- fbl: (grey) fbl<hi2581Tg/hi2581Tg> ZDB-PUB-040708-1; (circular) fbl<hi2581Tg/hi2581Tg> ZDB-PUB-040708-1
- fbxo5: (circular) fbxo5<hi2648Tg/hi2648Tg> ZDB-PUB-040708-1
- fer1l6: (edematous) WT + MO1-fer1l6 ZDB-PUB-181206-11; (edematous) WT + MO2-fer1l6 ZDB-PUB-181206-11; (edematous) fer1l6<sa16199/sa16199> ZDB-PUB-181206-11
- fzd6 (frizzled class receptor 6): (edematous) WT + MO1-fzd6 + MO2-fzd6 ZDB-PUB-090429-4
- gcm2: (increased size) gcm2<w40/w40> (AB) ZDB-PUB-140629-4
- gins3: (circular) gins3<hi1241Tg/hi1241Tg> ZDB-PUB-040708-1
- gnas: (increased size) AB + MO1-gnas + MO2-gnas ZDB-PUB-241218-8; (increased area) AB + MO1-gnas + MO2-gnas ZDB-PUB-241218-8
- gnl3: (grey) gnl3<hi299Tg/hi299Tg> ZDB-PUB-040708-1; (circular) gnl3<hi299Tg/hi299Tg> ZDB-PUB-040708-1
- gnl3l: (non-functional) gnl3l<hi1437Tg/hi1437Tg> ZDB-PUB-040708-1
- gnptab: (increased size) WT + MO2-gnptab ZDB-PUB-091023-51; (increased size) WT + MO1-gnptab ZDB-PUB-091023-51
- got2a (glutamic-oxaloacetic transaminase 2a, mitochondrial): (increased size) WT + MO1-got2a ZDB-PUB-190820-6
- grhl3: (hourglass-shaped) grhl3<ltu1/ltu1> (TU) ZDB-PUB-171216-5
- grip2a: (animal-vegetal axis decreased amount) grip2a<t2800> ZDB-PUB-160217-1; (increased distribution) grip2a<t2800> ZDB-PUB-160217-1; (animal-vegetal axis decreased amount) grip2a<p06ucal> ZDB-PUB-160217-1; 3 more
- gtpbp4: (grey) gtpbp4<hi2345Tg/hi2345Tg> ZDB-PUB-040708-1; (quality) gtpbp4<hi2345Tg> ZDB-PUB-060503-2; (circular) gtpbp4<hi2345Tg/hi2345Tg> ZDB-PUB-040708-1
- hdac1: (melanophore stripe absent) hdac1<b382/b382> ZDB-PUB-071219-5; (swollen) hdac1<hi1618Tg/hi1618Tg> ZDB-PUB-040708-1; (grey) hdac1<hi1618Tg/hi1618Tg> ZDB-PUB-040708-1; 1 more
- heatr1: (grey) heatr1<hi932Tg/hi932Tg> ZDB-PUB-040708-1; (circular) heatr1<hi932Tg/hi932Tg> ZDB-PUB-040708-1
- hexb: (edematous) WT + MO1-hexb + MO2-hexb ZDB-PUB-090429-4
- hlx1: (edematous) WT + MO1-hlx1 ZDB-PUB-090429-8
- hps1: (edematous) WT + MO2-hps1 ZDB-PUB-191130-2; (edematous) WT + MO1-hps1 ZDB-PUB-191130-2
- hps5: (edematous) WT + MO3-hps5 ZDB-PUB-191130-2; (edematous) WT + MO2-hps5 ZDB-PUB-191130-2; (melanocyte decreased amount) hps5<m454/m454> (AB) ZDB-PUB-970210-10
- hsbp1b: (increased size) WT + MO1-hsbp1b + MO4-tp53 ZDB-PUB-140303-9; (increased size) WT + MO2-hsbp1b + MO4-tp53 ZDB-PUB-140303-9; (increased size) WT + MO1-hsbp1b ZDB-PUB-140303-9; 1 more
- hsd17b4: (increased size) WT + MO1-hsd17b4 ZDB-PUB-160812-13
- hspa5: (dark grey) hspa5<hi1743Tg/hi1743Tg> ZDB-PUB-040708-1
- hspa8: (circular) hspa8<hi138Tg/hi138Tg> ZDB-PUB-040708-1
- hspa9: (swollen) hspa9<hi2473Tg/hi2473Tg> ZDB-PUB-040708-1; (grey) hspa9<hi2473Tg/hi2473Tg> ZDB-PUB-040708-1
- hwa (huluwa): (split) hwa<tsu01sm> ZDB-PUB-181127-52
- ids: (vasculature decreased amount) WT + MO1-ids ZDB-PUB-090921-29
- igf2bp3: (opacity) igf2bp3<hza58/hza58> (AB) ZDB-PUB-200305-5; (spatial pattern) igf2bp3<ws001/ws001> (TU) ZDB-PUB-210703-41; (decreased amount) igf2bp3<ws001/ws001> (TU) ZDB-PUB-210703-41; 1 more
- ind: (morphology) ind<ti228e/ti228e> ZDB-PUB-970210-12; (quality) ind<ti228e> ZDB-PUB-060503-2
- ins (preproinsulin): (lipid increased amount) ins<bns102/bns102> ZDB-PUB-181207-26
- jag1b: (mucus secreting cell decreased amount) jag1b<jj59/jj59> ZDB-PUB-211230-51
- jag2a: (mucus secreting cell decreased amount) jag2a<sa10076/sa10076> ZDB-PUB-211230-51
- josd1: (deformed) AB + MO1-josd1 ZDB-PUB-100105-30
- klf6a: (edematous) gz15Tg + MO4-klf6a ZDB-PUB-100504-13
- klhl31: (edematous) s883Tg + MO1-klhl31 ZDB-PUB-090310-18
- krit1: (blood vessel endothelial cell increased distribution) krit1<t26458/t26458>; y7Tg ZDB-PUB-080515-7
- lamc3: (edematous) sd2Tg; y1Tg + CRISPR1-lamc3 ZDB-PUB-180209-2
- larp6a: (opaque) larp6a<kg139/+> (AB) ZDB-PUB-200216-3; (morphology) larp6a<kg139/kg139> (AB) ZDB-PUB-200216-3
- lepa: (increased size) WT + MO2-lepa ZDB-PUB-120802-10; (present) WT + MO2-lepa ZDB-PUB-120802-10
- lpar6a: (edematous) WT + MO1-lpar6a + MO2-lpar6a ZDB-PUB-090429-4
- ltv1: (increased size) ltv1<swu54/swu54> (TU) ZDB-PUB-211026-10
- mafbb (v-maf avian musculoaponeurotic fibrosarcoma oncogene homolog Bb): (decreased distribution) mafbb<zf3556/zf3556> (AB) ZDB-PUB-210407-42
- mak16: (grey) mak16<hi1055aTg/hi1055aTg> ZDB-PUB-040708-1; (circular) mak16<hi1055aTg/hi1055aTg> ZDB-PUB-040708-1; (quality) mak16<hi3960Tg> ZDB-PUB-060503-2; 1 more
- mapkapk2a: (constricted) mapkapk2a<p58cd> ZDB-PUB-090319-2; (broken) mapkapk2a<p58cd> ZDB-PUB-090319-2; (quality) mapkapk2a<p58cd> (AB/TU) ZDB-PUB-060503-2
- marcksb: (protruding out of yolk) marcksb<ihb199/ihb199> ZDB-PUB-190924-12
- mdn1: (increased size) mdn1<sa1349/sa1349> (TL) ZDB-PUB-120207-1
- med14: (quality) med14<m628/m628> (AB) ZDB-PUB-060503-2
- med29: (grey) med29<hi428Tg/hi428Tg> ZDB-PUB-040708-1
- mfn2: (distended) WT + MO1-mfn2 ZDB-PUB-101027-4
- mia2: (low brightness) mia2<mw91/mw91> ZDB-PUB-210114-16
- mib1: (mucus secreting cell decreased amount) mib1<tfi91/tfi91> ZDB-PUB-211230-51; (mucus secreting cell decreased amount) mib1<ta52b/ta52b> ZDB-PUB-211230-51; (circular) mib1<hi904Tg/hi904Tg> ZDB-PUB-040708-1
- mid1ip1l: (morphology) mid1ip1l<t9792/+>; mid1ip1l<uw39/+> ZDB-PUB-160312-8; (morphology) mid1ip1l<t9792/t9792> ZDB-PUB-160312-8
- mixl1: (increased size) mixl1<s9/s9> ZDB-PUB-000616-3
- mmp13a.1: (edematous) AB + MO2-mmp13a.1 ZDB-PUB-070907-18
- mpnd: (deformed) AB + MO1-mpnd ZDB-PUB-100105-30
- mpt: (morphology) mpt<ts292f/ts292f> ZDB-PUB-970210-12
- mttp: (opaque) mttp<y79/y79> ZDB-PUB-200810-11; (opaque) mttp<c655/c655> ZDB-PUB-200810-11; (opaque) mttp<c655/+>; mttp<y79/+> ZDB-PUB-200810-11
- mxtx2: (broken) TU + MO1-mxtx2 ZDB-PUB-120326-3
- mybbp1a: (grey) mybbp1a<hi1552Tg/hi1552Tg> ZDB-PUB-040708-1; (circular) mybbp1a<hi1552Tg/hi1552Tg> ZDB-PUB-040708-1
- myh9a: (edematous) WT + MO1-myh9a ZDB-PUB-110823-5
- myo6b: (edematous) s356tTg + MO1-myo6b ZDB-PUB-241212-8
- myoc: (extracellular space absent) myoc<ucl2/ucl2> (AB) ZDB-PUB-210213-9; (extracellular space decreased amount) myoc<ucl2/+> (AB) ZDB-PUB-210213-9
- mysm1: (deformed) AB + MO1-mysm1 ZDB-PUB-100105-30
- naca: (swollen) naca<hi5Tg/hi5Tg> ZDB-PUB-040708-1; (circular) naca<hi5Tg/hi5Tg> ZDB-PUB-040708-1; (grey) naca<hi5Tg/hi5Tg> ZDB-PUB-040708-1
- nampt1: (broken) cz3331Tg + MO1-nampt1 ZDB-PUB-240430-8; (broken) nampt1<t10pm/t10pm>; cz3331Tg + MO1-nampt1 ZDB-PUB-240430-8
- nanog: (microtubule structure) nanog<m1435/m1435> ZDB-PUB-171204-8; (broken) TU + MO1-nanog ZDB-PUB-120326-3; (structure) nanog<m1435/m1435> ZDB-PUB-171204-8; 1 more
- nkap: (non-functional) nkap<hi1477Tg/hi1477Tg> ZDB-PUB-040708-1
- nkx1-2a: (lipid decreased distribution) nkx1.2la<ouc1005/ouc1005> (AB) ZDB-PUB-240527-12; (lipid increased amount) nkx1.2la<ouc1005/ouc1005> (AB) ZDB-PUB-240527-12
- noc2l: (circular) noc2l<hi3773Tg/hi3773Tg> ZDB-PUB-040708-1; (quality) noc2l<hi3773Tg> ZDB-PUB-060503-2
- noc3l: (shape) noc3l<hi1019Tg/hi1019Tg> ZDB-PUB-090106-2; (circular) noc3l<hi1019Tg/hi1019Tg> ZDB-PUB-040708-1; (grey) noc3l<hi1019Tg/hi1019Tg> ZDB-PUB-040708-1
- nol10: (swollen) nol10<hi2806Tg/hi2806Tg> ZDB-PUB-040708-1; (quality) nol10<hi2806Tg> ZDB-PUB-060503-2
- nom1: (increased size) nom1<zf591/zf591> ZDB-PUB-140627-4
- nomo: (malformed) nomo<zf3952/zf3952> ZDB-PUB-240123-5
- nop14: (grey) nop14<hi63Tg/hi63Tg> ZDB-PUB-040708-1; (circular) nop14<hi63Tg/hi63Tg> ZDB-PUB-040708-1
- nop56: (circular) nop56<hi3101Tg/hi3101Tg> ZDB-PUB-040708-1; (swollen) nop56<sa12582/sa12582> ZDB-PUB-220827-10; (quality) nop56<hi3101Tg> ZDB-PUB-060503-2
